Organism: Rattus norvegicus
Source: Alliance of Genome Resources disease annotations
Evidence codes: IDA direct assay; IEA electronic annotation; IEP expression pattern; IMP mutant phenotype

Associated genes (18):
- Cnp (2',3'-cyclic nucleotide 3' phosphodiesterase): implicated, IDA PMID:17936728
- F2 (coagulation factor II, thrombin): implicated via orthology, IEA based on F2 (Hsa)
- Fabp2 (fatty acid binding protein 2): implicated via orthology, IEA based on FABP2 (Hsa)
- Il10 (interleukin 10): implicated via orthology, IEA based on IL10 (Hsa)
- Il4 (interleukin 4): marker, IEP PMID:20498142
- Mfn2 (mitofusin 2): implicated, IMP PMID:15322553
- Mmp1 (matrix metallopeptidase 1): implicated via orthology, IEA based on MMP1 (Hsa)
- Mmp1b (matrix metallopeptidase 1b (interstitial collagenase)): implicated via orthology, IEA based on MMP1 (Hsa)
- Mmp3 (matrix metallopeptidase 3): implicated via orthology, IEA based on MMP3 (Hsa)
- Mt2 (metallothionein 2): implicated via orthology, IEA based on MT2A (Hsa)
- Mthfr (methylenetetrahydrofolate reductase): implicated via orthology, IEA based on MTHFR (Hsa)
- Nr1h3 (nuclear receptor subfamily 1, group H, member 3): marker via orthology, IEA based on NR1H3 (Hsa)
- Pla2g7 (phospholipase A2 group VII): marker via orthology, IEA based on PLA2G7 (Hsa)
- Procr (protein C receptor): marker, IEP PMID:21903947
- Ptgis (prostaglandin I2 synthase): implicated via orthology, IEA based on PTGIS (Hsa)
- Tlr2 (toll-like receptor 2): implicated, IDA PMID:22167462
- Tlr4 (toll-like receptor 4): implicated, IDA PMID:22167462
- Vcam1 (vascular cell adhesion molecule 1): implicated, IMP PMID:19958991

Disease: carotid stenosis
Narrowing or stricture of any part of the CAROTID ARTERIES, most often due to atherosclerotic plaque formation. Ulcerations may form in atherosclerotic plaques and induce THROMBUS formation. Platelet or cholesterol emboli may arise from stenotic carotid lesions and induce a TRANSIENT ISCHEMIC ATTACK; CEREBROVASCULAR ACCIDENT; or temporary blindness (AMAUROSIS FUGAX). (From Adams et al., Principles of Neurology, 6th ed, pp 822-3)
Identifier: DOID:13001
Synonyms: Carotid Artery Narrowing; Carotid Artery Narrowings; Carotid Artery Plaque; Carotid Artery Plaques; Carotid Artery Stenoses; Carotid Artery Stenosis
Parent terms: is a carotid artery disease; is a Arterial Occlusive Diseases
